Transcription factor: ZNF829 (zinc finger protein 829)
Species: Homo sapiens
Database: ChEA3 tissue library, retina
Content: genes co-expressed with the factor in samples of this tissue

Co-expressed genes (300):
ZNF506, CFAP251, SLC35E3, CRYBB2P1, LHFPL5, KIR3DX1, RP5-1000K24.2, ZNF493, ZNF562, ANKLE1, TAC4, BTNL9, POTEC, TCAF2, SHISAL2A, CTC-281F24.3, TPM3P9, RP11-307A17.2, COL28A1, ZNF850, ZNF585B, KLHL6, KCNJ5, ASB4, LRRC74B,
EPPIN, NOS1, WHAMMP2, KLF8, ATP10B, MCM9, KIAA2012, CYP46A1, HYKK, ZNF347, SKINT1L, AL596220.1, AC079753.4, ACSM2B, ASTN2, FAM221A, NXNL2, ATAD3C, TTC34, CHST12, PLA2G7, ANXA13, PPIAL4G, ZNF66, AL356289.1,
MTND6P14, ZNF383, UGT1A1, LPAL2, DPPA4, KPNA5, ASB3, ZNF44, AC073065.3, ORC4, RP11-402K9.1, ANKRD20A19P, PCDHA4, ANKRD20A3P, NECTIN4-AS1, FRK, CFAP69, ABO, CFAP54, TBC1D8B, ARHGAP15, CYB5R4, GLIPR1L2, ALG11, ACSM5P1,
IKZF3, AC004980.9, AP002962.1, TPH2, OR7E94P, ZNF480, GOLGA6L7, SPINK9, SCML4, SPATA6L, CTCFL, PPP5D1P, C4orf36, RP11-9J18.1, FBXO15, FFAR4, ITK, FGF13, GOLGA2P11, VWA3B, RPS6KA5, GRIN2B, DIPK2B, ATP9B, USHBP1,
XAF1, FAM241A, ITIH6, AL138479.3, ACSM2A, IQCF3, TMPRSS11BNL, ZNF101, HELB, RPL3L, SULT1B1, APOL4, TBC1D32, RP11-74M13.4, TRPM8, LRRC77P, SLC11A1, ZNF788P, HTN3, SEL1L2, ZNF571, ZBTB8B, REL, CD1A, FCRL5,
TNFRSF9, DUX4, MTCO3P17, CCDC144A, TMC2, SPN, CEACAM22P, FIRRM, AC079248.1, WDPCP, CCDC122, CECR7, CCDC30, B4GALNT2, LINC02898, ADAMTS4, CA5A, MROH7, GNRHR2, DNAH3, ZNF19, RP11-368M16.3, CPN2, ACBD7, OLA1P3,
FAM180B, SULT1C5P, AC008072.1, MACC1, RHOH, CACNB4, FAM228B, OLR1, FBXO24, SPC25, MGAT4C, SUCLG2P4, ZDHHC15, DYNAP, LCLAT1, RP11-167N24.3, HMGB1P17, TOGARAM2, TMEM212, SHC4, MTCO3P13, ZNF675, TMEM182, REXO1L1P, GLRA3,
OPRM1, THUMPD1, ZNF667, CDH26, IGFL2, HTN1, HNRNPA1P54, CACNA1A, ERVW-1, GYG2P1, RP11-169D4.4, MORC4, KIAA1328, ZNF774, ZSCAN30, AL354828.1, SPP2, TMEM213, SHE, MS4A10, RP11-159F24.2, CNR2, SIGLEC10, KLRD1, OR4A14P,
ANKS4B, FCGR2B, CYP4F8, SPATA2P1, C2orf92, TMEM45A, IDO2, ABCA9, CORIN, GPX6, ZNF585A, LMNTD1, GRAMD4P3, KRT26, GDPGP1, TPRXL, RP11-749H20.3, MYLK3, FAM153B, C10orf53, ST13P12, CCT6B, CYP4F11, PLA2G4D, TAT,
NAALADL2, SCIMP, WHAMMP3, NME7, CD226, GBP4, NLRP11, NEDD4, MTCYBP16, PACRGL, CMSS1, PCDHB1, MPV17L, C5AR2, APELA, EFCAB11, LST1, CCDC125, PRDM7, MTND5P32, ZNF556, CYB5R5, KATNAL2, COL6A5, RP11-526A4.1,
MIPOL1, RP11-153M7.3, SLC19A3, MX2, XKR9, MUCL3, TMEM78, CYSLTR1, TMEM236, GPR82, MTO1, LINC00680, ADAM32, KCNV1, OR11A1, SLFN12L, KLK2, AGBL1, RP11-551L14.4, TAMM41, OR7A5, HLA-DQA1, ANKRD26P1, MTND5P3, ZNF471,
PRRG3, ANKEF1, RP11-386I23.1, ZNF200, RP11-536C10.3, PGBD2, KCNMB1, IL12RB1, ADGRF2P, KCTD19, SLC9A4, EFCAB5, CCDC169, FSIP2, DELEC1, TLR7, MS4A2, RP11-47I22.4, SRD5A1, C2orf81, ATP1A4, OR1C1, RP11-504P24.3, ATP5MGL, RGS13
